# peritonitis

Organism: Homo sapiens
Source: Harmonizome dataset HPO Gene-Disease Associations
Set type: phenotype
Association: gene-phenotype associations by mapping disease genes to disease phenotypes
Measurement: association by data aggregation

A gastrointestinal system disease that involves inflammation of the peritoneum resulting from perforation of the gastrointestinal tract, which produces immediate chemical inflammation followed shortly by infection from intestinal organisms. Peritonitis can also result from appendicitis, diverticulitis, strangulating intestinal obstruction, pancreatitis, pelvic inflammatory disease, mesenteric ischemia, intraperitoneal blood, barium, or peritoneo-systemic shunts, drains, and dialysis catheters in the peritoneal cavity. The symptoms include abdominal pain and tenderness, fever, fluid in the abdomen, nausea, vomiting and low urine output. (Human Disease Ontology, DOID_8283)

Genes (8):
TNFRSF1A, MEFV, F5, MVK, COL5A2, COL1A1, JAK2, COL5A1

Link: http://compbio.charite.de/hpoweb/showterm?id=HP:0002586
